Organism: Macaca mulatta
Source: Gene Ontology annotations
Aspect: cellular component
Evidence codes: IEA electronic annotation

Genes annotated directly (2):
- POLG (DNA polymerase gamma, catalytic subunit): is active in, IEA
- TWNK (twinkle mtDNA helicase): is active in, IEA

GO term: mitochondrial chromosome
A chromosome found in the mitochondrion of a eukaryotic cell.
Identifier: GO:0000262
Parent terms: is a chromosome; part of mitochondrial nucleoid
